# decreased thermal nociceptive threshold

Organism: Rattus norvegicus
Source: Rat Genome Database, Mammalian Phenotype annotations

a lower than average point at which thermal pain sensation is first detectable

Genes whose perturbation gives this phenotype (1):
- Ano3 (anoctamin 3): PMID:23872594

Identifier: MP:0003998
Synonyms: increased thermal nociception; reduced latency in hot plate test; reduced thermal nociceptive threshold; thermal hyperalgesia
Parent terms: is a abnormal thermal nociception; is a hyperalgesia
